AMZ2 (Homo sapiens): relations recorded in curated interaction databases

AMZ2 interacts with CCL14 (IntAct/BioGRID) [PMID 28514442, 33961781]; CCL3 (BioGRID) [PMID 33961781]; CCL3L1 (BioGRID) [PMID 33961781]; CCL3L3 (BioGRID) [PMID 33961781]; CCL4 (IntAct/BioGRID) [PMID 28514442, 33961781]; CCL4L1 (BioGRID) [PMID 33961781]; CCL4L2 (BioGRID) [PMID 33961781]; CCN5 (BioGRID) [PMID 26186194]; CTSO (BioGRID) [PMID 26186194]; CYP2C18 (BioGRID) [PMID 26186194]; DENR (IntAct/BioGRID) [PMID 28514442]; DKK1 (BioGRID) [PMID 26186194]; EZH2 (BioGRID) [PMID 27634302]; IL17RC (IntAct/BioGRID) [PMID 28514442]; INSL5 (IntAct/BioGRID) [PMID 28514442, 33961781]; KCNV2 (IntAct/BioGRID) [PMID 28514442]; LRRC46 (IntAct/BioGRID) [PMID 26186194, 28514442]; NANOG (BioGRID) [PMID 26687479]; NCOA5 (BioGRID) [PMID 26186194]; NDE1 (IntAct/BioGRID) [PMID 26496610]; PAK5 (IntAct/BioGRID) [PMID 28514442, 33961781]; PCCB (BioGRID) [PMID 33961781]; TMEM255B (BioGRID) [PMID 26186194]; ZNFX1 (IntAct/BioGRID) [PMID 26496610].